transforming growth factor beta receptor signaling pathway (GO:0007179)
Caenorhabditis elegans, WormEnrichr library Coexpression Predicted GO Biological Process 2018

Set type: genes predicted for the term from their co-expression with genes already linked to it

Genes (193):
jac-1 cca-1 twk-8 hda-4 gbb-1 ceh-18 apa-2 kin-29 lgc-39 mca-2 unc-43 sem-4 svh-5 feh-1 sad-1 jnk-1 myrf-2 abts-3 egl-44 ZC190.4 vab-3 egl-10 pde-1 cpna-5 unc-68
jph-1 pat-12 nep-2 egl-15 saeg-1 hlh-30 pry-1 rig-6 unc-7 klu-1 hlh-11 rrc-1 deb-1 dyn-1 ist-1 clip-1 slo-2 F54D1.6 unc-96 egl-2 pdfr-1 dep-1 ptp-3 slo-1 che-12
rpm-1 klc-2 aat-5 pde-6 plc-1 zfp-1 gar-2 dys-1 rgl-1 ace-1 unc-36 C24A8.6 let-756 unc-49 camt-1 marc-5 toca-1 tag-343 pde-3 acy-3 sup-37 nhx-4 cst-2 zfh-2 aex-3
unc-79 unc-41 eps-8 exc-5 blmp-1 tpa-1 ptl-1 unc-73 egl-8 cccp-1 ccb-1 lin-14 lrch-1 kcc-2 unc-64 unc-13 mrp-1 olrn-1 ldb-1 hlb-1 rfip-1 egl-19 bug-1 ttx-1 sma-9
tmc-1 soc-2 unc-14 kin-2 zag-1 cfi-1 frm-3 unc-53 ace-2 unc-9 ras-1 vhp-1 dyc-1 syg-1 apl-1 kpc-1 gpcp-1 bar-1 jmjd-3.1 kin-1 kin-36 rei-2 daf-3 lgc-50 gpa-7
unc-104 exc-7 atgp-1 rbf-1 mef-2 ckr-2 alg-1 acy-1 tax-6 pat-2 unc-18 F43B10.1 unc-103 hif-1 pde-4 qui-1 fbxl-1 lin-2 asd-2 lin-18 unc-82 rpl-11.2 nlg-1 tom-1 spc-1
dre-1 cdk-14 gsa-1 shn-1 daf-12 gldi-7 tub-2 unc-2 unc-44 eff-1 uig-1 gid-2 gap-1 nhr-3 unc-70 daf-4 F10E7.9 lin-17 sup-12 B0198.3 efn-2 kin-20 lin-59 dlk-1 egl-30
dgk-1 plx-2 unc-83 dop-5 syd-1 daf-5 madd-2 gar-3 unc-80 F21D12.3 ncr-1 trk-1 daf-19 mgl-2 unc-10 unc-51 mlk-1 zoo-1
